Disease: MHC class I deficiency
Species: Danio rerio
Database: Alliance of Genome Resources disease annotations
Description: A severe combined immunodeficiency that is characterized by recurrent bacterial, viral, and fungal infections, especially of the lung, and sterile necrotizing granulomas of the skin, develops_from deficiency or decreased surface expression of MHC Class I, has material basis in autosomal recessive inheritance of mutation affecting MHC Class I production or expression and frequently involves TAP1 and TAP2 subunits, and is typically asymptomatic in infancy.
Identifier: DOID:0060009
Synonyms: Bare Lymphocyte Syndrome, Type 1; Bare Lymphocyte Syndrome, Type I; BLSI; BLS, Type I; HLA class I deficiency
Parent terms: is a severe combined immunodeficiency
Evidence codes: IEA electronic annotation

Associated genes (6):
- tap1 (transporter 1, ATP-binding cassette, sub-family B (MDR/TAP)): implicated via orthology, IEA based on TAP1 (Hsa)
- tap2a (transporter associated with antigen processing, subunit type a): implicated via orthology, IEA based on TAP2 (Hsa)
- tap2c (transporter associated with antigen processing, subunit type c): implicated via orthology, IEA based on TAP2 (Hsa)
- tap2t (transporter associated with antigen processing, subunit type t, teleost specific): implicated via orthology, IEA based on TAP2 (Hsa)
- tapbp.1 (TAP binding protein (tapasin), tandem duplicate 1): implicated via orthology, IEA based on TAPBP (Hsa)
- tapbp.2 (TAP binding protein (tapasin), tandem duplicate 2): implicated via orthology, IEA based on TAPBP (Hsa)
